# Mesenchymal cell_Colon_Human

Organism: Homo sapiens
Source: Harmonizome dataset CellMarker Gene-Cell Type Associations
Set type: cell type
Association: gene-cell type associations by data aggregation
Measurement: association by data aggregation

Mesenchymal cell cell from Colon tissue from Human (CL_0008019) (CellMarker)

Genes (7):
MMP7, ECM1, RUNX2, COL1A1, SPARC, VIM, CDH2
